# Secondary Malignant Neoplasm Of Skin

Organism: Homo sapiens
Source: Harmonizome dataset DisGeNET Gene-Disease Associations
Set type: disease
Association: gene-disease associations curated from genetic association studies
Measurement: genetic association by data aggregation from genome-wide association and other genetic association studies

Genes (34):
BRAF KRAS CFB LARP6 NRAS CSF2 PIK3CA LANCL1 SMUG1 HLA-G TGFBR2 TGFB1 EBNA1BP2 ARMH1 RPSA ERBB2 TGFB3 TP63 YAP1 LAMC2 TYR TYRP1 IL9 ESR1 CLDN2
CSPG4 PSMD7 FOXP3 ARHGEF2 MAPK1 KIT RABEPK TGFB2 IL2

Link: https://www.disgenet.org/browser/0/1/0/C0153687
